# Wnt signalosome assembly

Organism: Gallus gallus
Source: Gene Ontology annotations
Aspect: biological process
Evidence codes: IEA electronic annotation

The aggregation, arrangement and bonding together of a set of components to form a Wnt signalosome.

Genes annotated directly (1):
- LRRK2 (leucine rich repeat kinase 2): involved in, IEA

Identifier: GO:1904887
Synonyms: LRP5/6 signalosome assembly; LRP5/6 signalosome formation; Wnt signalosome complex assembly; Wnt signalosome complex formation; Wnt signalosome formation; Wnt-LRP5/6 signalosome assembly
Parent terms: is a protein-containing complex assembly
